Organism: Xenopus laevis
Source: Alliance of Genome Resources disease annotations
Evidence codes: IEA electronic annotation

Associated genes (2):
- dis3l2.L (DIS3 like 3'-5' exoribonuclease 2 L homeolog): implicated via orthology, IEA based on DIS3L2 (Hsa)
- dis3l2.S (DIS3 like 3'-5' exoribonuclease 2 S homeolog): implicated via orthology, IEA based on DIS3L2 (Hsa)

Disease: Perlman syndrome
A syndrome characterized by polyhydramnios with neonatal macrosomia, nephromegaly, distinctive facial appearance, renal dysplasia, nephroblastomatosis, and predisposition to Wilms tumor. It shows similarities to Beckwith-Wiedemann syndrome.
Identifier: DOID:0060476
Synonyms: DIS3L2-RELATED CONDITION; nephroblastomatosis, fetal ascites, macrosomia and Wilms tumor; nephroblastomatosis - fetal ascites - macrosomia - Wilms tumor; PRLMNS; renal hamartomas, nephroblastomatosis, and fetal gigantism
Parent terms: is a nephroblastoma; is a syndrome; is a Fetal Macrosomia
